Gene list: regulation of podosome assembly
Species: Homo sapiens
Database: Harmonizome dataset GO Biological Process Annotations 2023
Description: Any process that modulates the frequency, rate or extent of podosome assembly. (Gene Ontology, GO_0071801)
Link: http://amigo.geneontology.org/amigo/term/GO_0071801
Set type: biological process
Association: gene-biological process associations from curated gene annotations
Measurement: association by literature curation

Genes (9):
KIF9, FSCN1, CAPG, GSN, HCK, TNF, LCP1, CSF2, IL5
